Factor: ASH2L (ASH2 like, histone lysine methyltransferase complex subunit)
Species: Homo sapiens
Database: ChIP-Atlas target genes
Method: ChIP-seq peaks within 1 kb of the transcription start site, averaged over public experiments; at most 1,000 genes are listed

Genes ranked by mean peak score (1000):
MTRNR2L8, RABEP1, MRPL44, RAB11A, MTRNR2L2, NCOA7, SUPT7L, SLC4A1AP, MRPS15, MTBP, MRPL13, PPP1R21, RAD51AP1, FERRY3, ITGB3BP, EFCAB7, AP1G1, POLR1B, CDK5RAP1, CHEK1, FAM227B, DTWD1, DPP8, MAGOHB, PPP1R37,
DMAP1, TTC5, WHR1, DXO, PEX3, ADAT2, RBBP5, LCLAT1, NME1-NME2, NME1, LUC7L2, FMC1-LUC7L2, FMC1, KDM3A, XRN1, ETAA1, INTS12, GSTCD, ARL1, NDUFB3, HYCC2, SFSWAP, MED23, MCRS1, SSBP1,
SRP54, COX16, VPS13B, SREK1IP1, CWC27, ZNF335, B4GAT1, ZDHHC6, VTI1A, CAAP1, SUGCT, MPLKIP, LTA4H, HEMK2, MRPL48, PPEF1, SNRPF, AP5S1, SPATA17, GPATCH2, ZNF408, ARHGAP1, FBXO8, CEP44, NDUFS3,
KBTBD4, POLR3F, DZANK1, DNAJC11, MRPS28, STAM2, TSLIG2, CASP7, HARBI1, GFM1, ATG13, MPZL3, CMSS1, TATDN3, NSL1, IPO11, TSN, THUMPD1, NDUFC2-KCTD14, NDUFC2, NOL12, GALK2, COPS2, PDE12, EFTUD2,
DNAAF19, HIKESHI, GARS1, PPIL1, LSM6, CUL5, IFIT5, TACO1, PUS10, PEX13, CCNC, VAMP4, TMEM167B, RPTOR, EIF3E, PMPCB, MRPS31, SNRPB2, STAT1, NDUFS7, SPTLC1, POLE3, C9orf43, RTN4IP1, QRSL1,
ZNF165, PSMD3, LRRFIP2, RBL1, MITD1, RPS26, COQ7, RANBP2, PSMA6, UTP3, TAF2, COMMD2, RIF1, BCL2L1, DNAJB12, TRDMT1, ZMPSTE24, COQ3, DCT, FAM111A, BUD13, POLR2J3, CFAP418, PCBP1, RGPD2,
RGPD1, WDHD1, SOCS4, CCDC97, NUF2, CCNI, THOC1, LSM2, EIF1AD, BANF1, PSMA1, MTIF2, MTF2, SMARCE1, DDX1, ADGRG1, PSTK, MRPL27, EME1, DCP1A, CGGBP1, C3orf38, NSA2, GFM2, TRAPPC6B,
CCDC59, RMND1, DCPH1, SPCS3, STX16, RAB3GAP1, CDC50A, NUDT9, BRPF1, LZTS3, PRMT3, RPP40, RBM28, SRSF11, LRRC40, TRIP4, COA1, PNO1, ANXA4, AAK1, EXOC2, ITM2C, HPS5, GTF2H1, ZNF212,
RPS15A, TIMM9, KIAA0586, TSLIG3B, GOSR2, RSRC1, SYNJ2BP-COX16, SYNJ2BP, TFPT, PRPF31, TRMT61B, REXO4, EXOC1, HCFC2, GLT8D2, NMT1, DCAKD, RPS7, LSG1, IPO4, NBN, SENP7, MED30, GINS3, ASGR2,
PSMD6, ABCC6, NUP54, NOL8, CENPP, AURKAIP1, PPP2R3B, PCGF5, DUS2, DDX28, SHQ1, ARMC8, PARP9, DTX3L, EXOSC9, CYP4F11, LARS2, STX17, FAM133B, MARCHF7, RTTN, INTS2, MRPL4, KNL1, SUPT16H,
RAD54L2, TTI1, RPRD1B, PSME3, CUL2, CCNG2, ZNF189, TMEM68, TGS1, MRPL50, GBE1, SLF1, KIAA0825, FRA10AC1, ERAP1, UBC, KLHL18, KIF9, ZNF136, SLC24A1, INTS14, SMYD5, CWC22, TAP2, PET117,
KAT14, PARPBP, NUP37, PSMD14, DZIP3, CIP2A, RPL37, SF3B6, FAM228B, NDUFAF5, MRE11, ESF1, ANKRD49, DTD2, POLG, NEK1, TBCK, AIMP1, DCAF10, G2E3, ANAPC10, ABCE1, CNOT2, THAP6, SETD1A,
RPL38, POLE4, ZNF2, MANBAL, NUP107, SNRPB, DBF4B, GCA, SEC22B, RBSN, ASCC3, MRPS9, ZCWPW2, COPS8, AZI2, STX18, COMMD1, CCT4, TBC1D32, VCPIP1, C8orf44-SGK3, C17orf75, RTEL1, AGL, BORCS7,
PRORP, PPP2R3C, CPPED1, PPIL3, NIF3L1, NDUFAF1, ISY1-RAB43, ISY1, C2orf69, POLR3B, USPL1, HMGB1, CDK8, TTC17, KLHL20, NUDT5, CDC123, PFKM, PPIP5K2, GIN1, VTA1, NMBR, CWC25, DCTN4, ZUP1,
TRMT5, SLC38A6, PLEKHM3, ADPRS, NDUFS4, MDM4, PNPT1, MON2, ADAR, MRPS30, SDAD1, VPS52, RPS18, EFR3A, ZBTB40, FRS2, ARHGAP5, SF3B5, MRPL1, NUFIP1, GPALPP1, MORN2, DHX57, CSTF1, AURKA,
LSM5, COIL, TNPO3, MRPS7, GGA3, SNX6, LTN1, RIGI, PRRC2C, CLYBL, MRPL21, IGHMBP2, METTL18, FIRRM, SNRNP35, LIMA1, SF3B1, TMEM41A, SUPV3L1, RNPC3, TMED7-TICAM2, TMED7, POLR2J, MRPL45, SMIM26,
FASTKD2, TENT2, EED, SMAD5, PPP1R3D, FAM217B, RWDD1, UQCC6, TUT1, TOR1AIP1, MTX2, COPS4, MPHOSPH10, MCEE, UBE3B, USP30, SNRPE, OPA3, ATF2, GINS1, EIF2B5, TRIAP1, METTL8, DCAF17, THADA,
ENDOV, ATP5MG, FAM162A, MIX23, ZNF138, MACROD1, IMMP1L, ELP4, NIPA2, STXBP4, COX11, TCERG1, PIH1D2, NKAPD1, EIF2AK2, CTR9, NAA20, C1D, ORC4, NBPF1, MBD5, JMJD1C, PAK1IP1, C6orf52, ZSCAN26,
IFIH1, FAN1, PTCD3, POLR1A, WDR83OS, WDR83, GTF3C5, ATP5F1A, SAR1B, NVL, GTF3C3, FAF1, ACYP2, DYNC2H1, UBLCP1, COPS7B, U2SURP, EDC4, MFAP1, SLC2A14, KRR1, EIF3F, PIGBOS1, PIGB, PSMF1,
DHX40, IFT56, NUBP1, WDR48, SCN11A, SECISBP2L, ZNF770, AP3S2, ZNF184, AASDH, MTMR2, EBAG9, NUDCD3, ANKRD13C, UBN2, ZBTB17, RPL27, SARS2, MRPS12, EXD2, ZFP64, TSNAXIP1, RANBP10, INO80, ZGRF1,
LARP7, ALG9, SLC33A1, TMEM230, CRNKL1, CFAP61, TMA16, DR1, SMN2, SMN1, INTU, HDAC8, GUF1, DHX16, HAT1, XRN2, RFC1, MFAP3, FAM114A2, IFT74, TMEM161B, RNF121, LOC100133315, MTO1, ZC3HC1,
RINT1, DIS3L2, ZNG1E, HEXIM1, PPIG, PDCD6IP, PRMT5, CMTR1, APPBP2, CDK11A, NOL7, TRUB1, MAPKAPK5, ATG4C, VCPKMT, TMEM242, ZC3H15, USP14, ADK, CTDP1, KDM4D, CWC15, SMIM15, TIMM22, SUCLG1,
TAF1C, RABGGTA, CLASP1, SNRPG, HBS1L, MRPS14, CACYBP, ANAPC1, SF3A3, ANKRD17, ERCC4, METTL9, OSGEPL1, DNAJC24, DCDC1, UBE2V2, MRPL33, KIDINS220, CEBPZ, CDKAL1, AAR2, ITFG2, STAM, PABIR1, KDM1A,
DNAJC2, NEK9, CGRRF1, DNPEP, KDM5A, CCDC77, ERLEC1, ASB3, RBM26, PINX1, LDAH, NOL10, GCFC2, REL, RAF1, BMS1, SCAMP4, LMAN2, DCP1B, COG7, ADAT3, PEAK1, HMG20A, PREPL, NLRC5,
CAMKMT, MKLN1, AFG2B, GATM, CHM, FBXO33, CLIC1, FAM168A, TMEM237, AAAS, OPA1, NIP7, COG8, MRPL53, MRPL42, UBB, OXA1L, SLC31A1, LRP10, FKBP15, TANK, AP3B1, NOP16, HIGD2A, GTF2B,
LANCL1, CPS1, RBCK1, ERCC3, ZNG1C, ACBD6, POLR2M, TRIM25, CDK19, AMD1, VIRMA, NUP214, SLX9, ZNF561, TTC21B, PIGO, SPATA33, RUSC2, HNRNPA1L2, TRAPPC8, ORC2, COA6, ETFRF1, DNAI7, ALDH3B2,
TSC1, GFI1B, ERCC6L2, RPL37A, UBQLN1, TOX4, RAB2B, FANCL, EAPP, NUP85, YBEY, MCM3AP, POMZP3, OTUD7B, MRPS16, UNC50, PPIL4, COA5, SLC30A6, SART1, SENP1, HUS1, FBXO22, SREK1, LAMTOR5,
CDK11B, LRPPRC, KPNA6, CHD1, BNIP1, POC1B-GALNT4, BRMS1L, AQR, RRP15, TMX1, MRPL3, SPATA2, MOB4, FIP1L1, DDX60L, TM2D1, LEO1, CFL2, BCAS3, DAZAP2, TSFM, RBM8A, MIPOL1, TAF11, SOD2,
RPS20, ICE2, HSPBP1, BNIP2, NUP42, YWHAB, GTF2H2C_2, DDX19B, CCDC28A, ATG5, SLC35A3, DRG2, CCDC138, LIG4, ABHD13, GTF2H2C, GHITM, C19orf53, HMGN4, GTPBP10, ANAPC5, ZC3H13, CHURC1-FNTB, CHURC1, GOLGA3,
DSTYK, COQ10B, TRPC4AP, ELMOD2, TRIP12, RGPD5, FBXO36, LYRM2, LUC7L3, MMADHC, COX18, PHIP, RAB23, POLR1H, RPP14, HTD2, CYP20A1, TLK1, TJP2, MRM3, GLOD4, CRB1, STMP1, WTAP, ATRN,
ZBTB26, PISD, IRF2, ZNG1F, WDR11, PSMD12, TIGD1, SLC25A21, SEM1, EIF4E2, DUSP12, BRF2, ACIN1, BOD1L1, ROMO1, NFS1, NOP9, DHRS1, MED20, BYSL, TMEM208, SCAND1, MRPS5, FBXL9P, ZSCAN9,
MAGOH, DYNC1I2, SNRPC, MTREX, DHX29, LYRM4, FARS2, ZBTB6, YTHDC1, TRAPPC4, RPS25, NME7, MMS22L, DDX18, BLZF1, IFT70B, MRPL39, ALG14, PPP2R5C, ACTR5, ZCCHC10, RPS14, SASS6, MRPS18C, HELQ,
AFTPH, SMIM20, NSUN3, DHFR2, NUP205, ZNF461, VPS25, UFC1, COG2, SUCLA2, SMG7, CLTC, BLOC1S6, INO80C, ASB8, UBOX5, FASTKD5, PARL, TXNDC9, CBX5, ATAD5, TPX2, ZNF396, LONP2, ABCC11,
SUPT6H, SDF2, RBM33, SLC35B1, DDX46, NUP93, SMG8, WDR75, TSEN15, IPO9, METTL14, WDR36, ANKRD42, RAE1, CDK12, LSM8, KMT2D, SDHAF3, ATG9A, ANKZF1, SLC7A6OS, PRMT7, MCM9, TM9SF1, NEDD1,
KANSL1L, NGDN, MOSMO, CCDC88A, C1orf53, WBP4, USP37, TOMM22, TMBIM4, MRPS10, MIA3, ELF1, CNOT9, ATP6V1E1, CFAP298-TCP10L, CFAP298, RNF146, ZSCAN22, HDAC4, MTRF1, PNISR, MED21, EXOSC3, COX7A2L, NFKBIZ,
ZNF266, TMEM33, NRL, DCAF11, ZNF451, TM9SF4, MKRN2, CHORDC1, TDP2, PPID, DLAT, ACOT13, DNAJC25-GNG10, DNAJC25, RPL24, METTL6, EAF1, ARHGEF7, TEFM, ZNF721, PIGG, UBA5, TIA1, GAR1, ACAD11,
ZNF317, MRPS23, USP40, TINF2, TARDBP, C2CD5, TBC1D23, KGD4, VPS53, SELENOI, ADGRF3, YIPF2, TIMM29, RPL9, LIAS, CCNT1, MED16, HSPA9, FARSB, ASH1L, TRIM56, RBKS, BABAM2, NOL11, EIF3CL,
EIF3C, DDX19A, RPUSD4, SIRAL1, SKIC3, MRPL19, ARSK, RSL24D1, CCT8, PHF3, EEA1, C6orf89, C14orf119, AGO3, USP54, SLC35H1, HECTD1, GOPC, MYH7B, HM13, GSS, DCUN1D5, COX6C, PMS1, ORMDL1,
GPHN, CHCHD3, PTCD2, PCYT1A, MRPS27, ZCCHC7, UQCC1, LAPTM4A, OGFR, SNAPIN, EIF5B, RPF1, RGPD6, PRR3, GNL1, CDC73, MNAT1, ANKRD40, RBM7, C11orf71, WDR12, CASC3, CARF, C10orf88, TTC31,
SAYSD1, ARMC1, SNRPD3, SCFD1, GUCD1, DEPDC1B, SMARCC2, SKA2, PRR11, SLC27A4, NOM1, TAF1B, SRSF6, RPL31, CCNT2, TMTC2, NR2C1, TRUB2, SNRPD1, COQ4, CHD8, SMDT1, NANP, WDPCP, MDH1
